Phenotype: normal mitotic spindle assembly checkpoint
Species: Schizosaccharomyces pombe
Database: PomBase single-locus phenotype annotations
Description: A cell cycle checkpoint phenotype in which the mitotic cell cycle spindle assembly checkpoint is normal (i.e. indistinguishable from wild type). The mitotic spindle assembly checkpoint normally delays the metaphase/anaphase transition of a mitotic nuclear division until the spindle is correctly assembled and chromosomes are attached to the spindle.
Identifier: FYPO:0003762
Synonyms: normal mitotic cell cycle spindle assembly checkpoint; normal spindle assembly checkpoint during mitotic cell cycle; normal spindle assembly checkpoint during vegetative growth
Parent terms: is a normal mitotic cell cycle checkpoint
Child terms with annotated genes: normal deactivation of mitotic spindle assembly checkpoint (4); normal mitotic spindle checkpoint activation (2)

Genes whose perturbation gives this phenotype (10):
- mad1 (mitotic spindle checkpoint protein Mad1): mad1-KAKA (amino_acid_mutation, Not assayed or wild type, microscopy) PMID:26258632; mad1+ (wild_type, Knockdown, microscopy) PMID:24161933; mad1-S633G,P661A (amino_acid_mutation, Not assayed or wild type, microscopy) PMID:24477934; 6 more
- cut2 (securin cut2): cut2delta (deletion, Other) PMID:8978688
- bub3 (mitotic spindle checkpoint WD repeat protein Bub3): bub3delta (deletion, microscopy) PMID:22825872; bub3delta (deletion, microscopy) PMID:19680287
- nuf2 (protein Nuf2): nuf2-2 (unknown, Not assayed or wild type, microscopy) PMID:11685532; nuf2-3 (unknown, Not assayed or wild type, microscopy) PMID:11685532
- dma1 (mitotic spindle checkpoint ubiquitin ligase Dma1): dma1-6D/E (amino_acid_mutation, Not assayed or wild type, Other) PMID:34674264; dma1-6A (amino_acid_mutation, Not assayed or wild type, Other) PMID:34674264
- mad3 (mitotic spindle checkpoint protein Mad3): mad3-N9A (amino_acid_mutation, Not assayed or wild type, microscopy) PMID:26882497
- spc7 (outer kinetochore KNL network protein, KNL-1 family member, blinkin, Spc7): spc7-5TA (amino_acid_mutation, Not assayed or wild type, microscopy) PMID:27618268; spc7-1TA (amino_acid_mutation, Not assayed or wild type, microscopy) PMID:27618268; spc7-3TA (amino_acid_mutation, Not assayed or wild type, microscopy) PMID:27618268; 1 more
- cut1 (separase): cut1delta (deletion, Other) PMID:8978688
- mph1 (dual-specificity protein kinase Mph1): mph1-delta(1-150) (partial_amino_acid_deletion, Not assayed or wild type, microscopy) PMID:22825872
- alp4 (gamma tubulin complex GCP2 subunit Alp4): alp4-1891 (unknown, Not assayed or wild type, microscopy) PMID:11952833

Further genes annotated to more specific terms (6):
ppa2, ppa1, peg1, dnt1, pab1, ppa3
